Relations of Homo sapiens OLFML3 in MSigDB transcription factor motif sets, through Pathway Commons

OLFML3 has its expression controlled by BPTF; DBP; E2F1; E2F4; GATA6; LEF1; OR5I1; PBX1; PCBP1; POU2F1; POU6F1; RB1; SRY; STAT5A; STAT5B; TEAD1; TEF; TFDP1; ZEB1.